# Lymphoma, Non-Hodgkin

Organism: Homo sapiens
Source: Enrichr library DisGeNET
Set type: genes associated with a disease
Resource: https://www.disgenet.org

Genes (538):
MIR150, FGFR4, RHOA, KLRK1, CYP2C9, FCGR3A, TMED7, MIR202, IL1RN, ATM, BIRC7, NEDD9, MS4A1, TBL1XR1, SAI1, TERT, SST, CDKN2B, CD70, XRCC4, TNFRSF8, RELN, KRT20, DCC, HDAC6,
PSMD9, TP53, SELL, CD5, ASPG, TRIM13, CD34, IL1R2, RB1, ARR3, GLB1, FGFR1, CFAP97, PML, CAMKMT, CASP10, SPEN, TNFRSF14, YY1, TBC1D9, CTLA4, EPHB2, STIL, TNFRSF10B, BCL2,
MBP, CD44, TRBV20OR9-2, BCL7A, CYP2B6, IL2, LINC01194, LTB, CCK, ERVK-20, GUCY2D, SOD2, IL6, S1PR2, FOXO1, COL11A2, MTX1, CCR2, TICAM2, MYC, ISG20, VCAM1, NME1, INSR, GDE1,
TXLNA, SERPINA6, CCND2, PSMB9, INSL3, KRIT1, KHDRBS1, CDC6, CIB1, MYCN, HIC1, FCGR2A, DECR1, CYP24A1, ARG1, EIF4A2, RAD50, MKI67, SHMT2, PTPRJ, MAPK14, FGF2, CD14, TIMP1, SPRY2,
EIF4G1, FOXP3, MDM2, IGL, TLR2, MOS, FH, MIR34A, ERCC2, SMC4, TRAF1, AKT1, MIR26B, CYTIP, APRT, MSH5, TANK, TNF, MAPK8, DLL1, CD79B, ERVW-1, HIF1A, NFKBIL1, IL13,
CCR5, RUMY2, HAVCR2, MTRR, LGALS7, CAT, HSPH1, SUB1, MSMB, ERBB2, CD40, KIR2DS1, CXCR5, SOAT1, BACH2, PEBP1, CXADR, KIR2DL5B, IL16, IGHV1-12, GPANK1, TRAF3, POLE4, SYK, XIAP,
ZBTB7C, MTAP, LSP1, CLLS2, TSPO, TLR1, VDR, CALM2, BLNK, MIR618, EPHX2, HMGB1, FLT3, MIR28, ABCB1, EPHX1, DEFB126, PLXNA2, TNFSF10, TGFBR3, PSMB6, TCL1B, TCL1A, CDK6, TSPAN7,
CCR7, POLDIP2, B2M, TET2, IGK, BAG5, TLR6, POLD4, CYBA, UBE2C, NAT2, BCHE, MCL1, CHEK2, RHOH, BCL3, YWHAE, E2F1, IDO1, WT1-AS, XRCC1, LEF1, IL2RG, CCND1, AIMP2,
ACE, DCTN6, CD53, MIR17HG, PTEN, RXRB, BAX, RAC2, SLC23A1, FCGR2B, AICDA, RAF1, IKBKB, LGALS1, CD37, WRN, GPT, TLR9, NAT1, PDE6H, IFI27, NOS2, MUC1, TNFRSF10A, ICOS,
CUX1, EIF4E, IL12A, CD274, NFKB1, TNFRSF17, AR, TGFBR1, FCGR2C, TP73, MASP2, TNFAIP8, GPR132, IGH, TGFBR2, ALK, RBL2, CBS, SLC23A2, CD40LG, FMNL1, AKR1C3, TFRC, MIB1, BHMT,
PLK1, MTHFD1, TCF3, MTHFR, PMS1, CCND3, CDKN2A, RBM45, CCL5, IFNA2, CD19, DPP4, RAPH1, PRRT2, PRRC2A, TPX2, LYVE1, HRAS, SLCO6A1, SCYL1, SH2D1A, SERPINA9, MTR, HLA-DRB1, PCDHGB7,
PCNA, OGG1, IL12B, GPR34, ESR1, HPGDS, GSTK1, LMNA, MUC16, PARP1, CADM1, PMEL, RING1, ATIC, PRMT5, CASP1, CCR9, MAPK1, BRCA1, GSTP1, CASP3, ATN1, DLEU1, MRE11, PDLIM7,
RAD54B, MMP2, CCL1, HSPA1L, HLA-G, RMDN2, KMT2A, LTA, WT1, TYMS, GSTM3, ISL1, RTEL1, CASP9, RCD1, PAX5, CCAR1, IL12RB1, NFKB2, MDM4, MIR129-2, FOXP1, KDR, BCL10, NXT1,
CASR, ABCC1, TLR10, LEPR, NPY, CRTAP, NLRP3, SELE, ANG, PRKAR1A, THY1, WLS, NLRP2, SDC1, MMP9, FLT3LG, ARHGAP24, IRF4, CD22, TNFSF13B, FLT1, AHSA1, ERVK-18, APOH, IL2RA,
TNFSF13, CES1, BCLAF1, OCM, ICAM1, CFC1, PIK3CA, PON1, TCN1, MIR124-1, S100A4, CXCR4, KLK3, RASSF1, LGALS7B, GPX1, MBD2, AKR1A1, CDKN1A, C1RL, NCF4, CD28, C1QA, CXCL8, CLOCK,
CRY2, NOS1, CSF2, GRAP2, CLEC4D, MYOD1, KIR3DS1, CX3CR1, FN1, GSTT1, MSH2, IL10, TGFB1, MME, EDIL3, DYNLL1, LOC105369230, LEP, TAP2, DERL2, CYP17A1, EZH2, SERPINA5, SLC19A1, CDH13,
IL4, COMT, HBB, FOXM1, CXADRP1, IL10RA, CDKN1B, DYRK2, FLT4, PTGS2, ZBTB16, KIT, LMO2, TIMP2, IRF8, KMT2D, GSTM1, CHEK1, MPO, HLA-DQB1, NBN, MAP2K1, KLRC4-KLRK1, CEBPA, SLC3A2,
CDK2, RNF34, BCL2L1, TMED7-TICAM2, MRPL28, PRL, RNASE3, BCL2L11, MARCKSL1, IL1B, TAT, FCGR3B, TNFRSF13C, HGF, DLEC1, AURKA, CYP2E1, ADIPOQ, STAT3, CYP1A1, MDK, CYP27B1, MGMT, PRF1, BIRC5,
MSH6, HLA-A, H2AX, ALDH1L1, BRD2, PAFAH1B1, P2RX7, CALM1, ERVK-6, ADAM12, SF3B1, SHMT1, CD79A, IFNG, MIR203A, RPS6, MTSS1, VEGFA, POLE3, BCR, CREBBP, HSPA4, HDAC9, TNFSF8, MAPK3,
CASP8, MIXL1, CYP1B1, ZNRD2, CCL21, BRAF, NRAS, HSD11B2, FPGS, SGSM3, ASXL1, DLC1, CR2, UCP1, GNA15, TNFRSF1A, PTPN11, HOXC6, TFDP1, MUM1, RAD54L, MYCL, RNF19A, MIR155HG, ACAA1,
CXCL12, NPAS2, RFC1, CDR3, AKR1C1, NPM1, MMP3, MIR21, ITGB3, ZMYM2, PIM1, NGF, ACSBG1, MIR155, RMD1, SPG7, STAT6, EEF2, KIR2DL5A, CRK, HOXC5, NCAM1, AIF1, TNFRSF6B, CALM3,
FAS, SPP1, CSF3, AHR, SLC35B2, ERCC5, BCL6, NCOR2, MEF2B, NOS3, NR1I3, HRK, IL18
